# Hunter Mcdonald syndrome

Organism: Homo sapiens
Source: Enrichr library Rare Diseases AutoRIF Gene Lists
Set type: genes associated with a disease
Resource: https://amp.pharm.mssm.edu/geneshot/

Genes (9):
- ACE (angiotensin I converting enzyme)
- ANKRD11 (ankyrin repeat domain 11)
- APC (APC regulator of Wnt signaling pathway)
- GAN (gigaxonin)
- KIZ (kizuna centrosomal protein)
- KY (kyphoscoliosis peptidase)
- MOK (MOK protein kinase)
- RAN (RAN, member RAS oncogene family)
- SRL (sarcalumenin)
